Organism: Homo sapiens
Source: Harmonizome dataset HMDB Metabolites of Enzymes
Set type: metabolite
Association: protein-metabolite associations by manual literature curation
Measurement: association by literature curation

Genes (34):
LIPG, PNPLA4, CD36, MGLL, CES1, SLC27A1, CEL, CPT1B, LPL, DGAT2, LIPE, MOGAT3, MOGAT2, DGAT1, APOC3, CPT2, APOE, APOA1, CETP, PNLIPRP2, CPT1A, PNLIP, PNLIPRP1, LIPF, PNPLA3,
MOGAT1, P4HB, APOB, APOA4, LIPC, LIPA, APOA5, MTTP, PLB1

Set: TG(20:1(11Z)/18:4(6Z,9Z,12Z,15Z)/20:4(8Z,11Z,14Z,17Z))
Link: http://www.hmdb.ca/metabolites/HMDB50770
